Organism: Mus musculus
Source: miEAA, miRWalk GO mature

microRNAs (15):
mmu-miR-15a-5p, mmu-miR-17-5p, mmu-miR-18a-5p, mmu-miR-19b-3p, mmu-miR-205-5p, mmu-miR-20a-5p, mmu-miR-214-3p, mmu-miR-216a-5p, mmu-miR-217-5p, mmu-miR-21a-5p, mmu-miR-340-5p, mmu-miR-425-5p, mmu-miR-486a-5p, mmu-miR-758-3p, mmu-miR-9-5p

microRNA set: GO2000134 negative regulation of g1 s transition of mitotic cell cycle
